Organism: Mus musculus
Source: Gene Ontology annotations
Aspect: biological process
Evidence codes: IDA direct assay; IEA electronic annotation; IGI genetic interaction; IMP mutant phenotype; ISO sequence orthology; ISS sequence or structural similarity

Genes annotated directly (22):
- Chrna7 (cholinergic receptor, nicotinic, alpha polypeptide 7): involved in, IGI with ComplexPortal:CPX-1134, UniProtKB:P05067-PRO_0000000092 (occurs in hippocampal formation; part of response to amyloid-beta) PMID:19118188
- Cux2 (cut-like homeobox 2): involved in, IMP (occurs in cortical layer II; occurs in cortical layer III) PMID:20510857
- Dlg4 (discs large MAGUK scaffold protein 4): involved in, ISS; ISO
- Grin1 (glutamate receptor, ionotropic, NMDA1 (zeta 1)): involved in, ISO; ISS
- Grin2a (glutamate receptor, ionotropic, NMDA2A (epsilon 1)): involved in, ISO; ISS
- Grin2b (glutamate receptor, ionotropic, NMDA2B (epsilon 2)): involved in, ISO; ISS
- Neto1 (neuropilin (NRP) and tolloid (TLL)-like 1): acts upstream of or within, IMP (occurs in hippocampus) PMID:21734292
- Nlgn1 (neuroligin 1): involved in, IDA PMID:17582332; IMP (occurs in hippocampal pyramidal neuron) PMID:23143522; ISO
- Nlgn2 (neuroligin 2): involved in, IMP PMID:15620359
- Nlgn3 (neuroligin 3): involved in, IMP PMID:21642956; IMP (occurs in pyramidal neuron; occurs in hippocampal neuron) PMID:21642956
- Nrxn1 (neurexin I): involved in, IMP PMID:19822762; IDA PMID:19098102
- Prkcz (protein kinase C, zeta): involved in, ISS; ISO
- Pten (phosphatase and tensin homolog): involved in, IMP PMID:18082964; IMP (occurs in cerebellar cortex; occurs in cerebellum; occurs in corpus callosum) PMID:18082964
- Ptk2b (PTK2 protein tyrosine kinase 2 beta): involved in, ISS; ISO
- Reln (reelin): involved in, IDA (occurs in hippocampal neuron) PMID:17229826; IMP PMID:17229826; IMP PMID:20357114; IMP PMID:21814183
- Rims1 (regulating synaptic membrane exocytosis 1): involved in, IGI with Rims1, Rims2 (occurs in hippocampal neuron) PMID:21262469
- Rims2 (regulating synaptic membrane exocytosis 2): involved in, IGI with Rims1, Rims2 (occurs in hippocampal neuron) PMID:21262469
- Shank1 (SH3 and multiple ankyrin repeat domains 1): involved in, IMP PMID:18272690; IEA
- Shank3 (SH3 and multiple ankyrin repeat domains 3): involved in, IMP PMID:21167025; IMP PMID:21423165; IMP PMID:21795692; IMP (occurs in hippocampal neuron) PMID:21795692; 1 more
- Stx1a (syntaxin 1A (brain)): involved in, IGI with Stx1a, Stx1b (occurs in hippocampal neuron) PMID:24133272
- Stx1b (syntaxin 1B): involved in, IGI with Stx1a (occurs in hippocampal neuron; occurs in excitatory synapse) PMID:24133272
- Wnt7a (WNT family member 7A): involved in, IGI with UniProtKB:Q9WVB9 (occurs in hippocampal neuron) PMID:21670302; IEA; ISO

Genes annotated directly: involved in, ISO (16):
- App (amyloid beta precursor protein)
- Baiap2 (brain-specific angiogenesis inhibitor 1-associated protein 2)
- Cacnb3 (calcium channel, voltage-dependent, beta 3 subunit)
- Dbn1 (drebrin 1)
- Drd4 (dopamine receptor D4)
- Gria1 (glutamate receptor, ionotropic, AMPA1 (alpha 1))
- Gria2 (glutamate receptor, ionotropic, AMPA2 (alpha 2))
- Grin2c (glutamate receptor, ionotropic, NMDA2C (epsilon 3))
- Grip2 (glutamate receptor interacting protein 2)
- Grk2 (G protein-coupled receptor kinase 2)
- Gsk3b (glycogen synthase kinase 3 beta)
- Ngfr (nerve growth factor receptor (TNFR superfamily, member 16))
- Nsf (N-ethylmaleimide sensitive fusion protein)
- Ntrk2 (neurotrophic tyrosine kinase, receptor, type 2)
- Rgs4 (regulator of G-protein signaling 4)
- Trpv1 (transient receptor potential cation channel, subfamily V, member 1)

Genes annotated directly: involved in, ISO; IEA (5):
Dvl1, Grin2d, Prkar1b, Ssh1, Tbc1d24

Complexes and other annotated entities (1):
- NMDA receptor complex, GluN1-GluN2A-GluN2B: involved in, ISS

Further genes annotated to more specific terms (4):
- Afdn (afadin, adherens junction formation factor)
- Adrb2 (adrenergic receptor, beta 2)
- Grip1 (glutamate receptor interacting protein 1)
- Igsf11 (immunoglobulin superfamily, member 11)

GO term: positive regulation of excitatory postsynaptic potential
Any process that enhances the establishment or increases the extent of the excitatory postsynaptic potential (EPSP) which is a temporary increase in postsynaptic potential due to the flow of positively charged ions into the postsynaptic cell. The flow of ions that causes an EPSP is an excitatory postsynaptic current (EPSC) and makes it easier for the neuron to fire an action potential.
Identifier: GO:2000463
Synonyms: positive regulation of excitatory post-synaptic membrane potential
Parent terms: is a positive regulation of signal transduction; is a modulation of excitatory postsynaptic potential
Regulates: positively regulates excitatory postsynaptic potential
Child terms with annotated genes: positive regulation of mini excitatory postsynaptic potential (4)
